# guanyl nucleotide binding

Organism: Nakaseomyces glabratus CBS 138
Source: Gene Ontology annotations
Aspect: molecular function
Evidence codes: IEA electronic annotation

Binding to a guanyl nucleotide, consisting of guanosine esterified with (ortho)phosphate.

Genes annotated directly (2):
- CAGL0I08195g: enables, IEA
- GPA1 (guanine nucleotide-binding protein subunit alpha): enables, IEA

Further genes annotated to more specific terms (69):
CAGL0I00594g, CAGL0J11242g, CAGL0F05269g, CAGL0G02255g, CAGL0K03113g, CAGL0J00715g, CAGL0K12672g, CAGL0E05896g, EFT2, CAGL0I00858g, CAGL0G09581g, RHO4, CAGL0L03652g, VPS1, CAGL0E02607g, CAGL0A01980g, CAGL0J01221g, CAGL0G07689g, CAGL0G05764g, CAGL0K04455g, CAGL0K00781g, CAGL0E06292g, CAGL0F01529g, CAGL0E03113g, CAGL0C01925g,
PSA1, SUP35, CAGL0K08932g, CAGL0K07986g, CAGL0B04345g, CAGL0D05808g, CAGL0J08635g, RAS1, CAGL0M03817g, CAGL0K05027g, CAGL0J08888g, CAGL0C02453g, CAGL0J05632g, CAGL0M01122g, CAGL0H01265g, CAGL0L12826g, CAGL0H09724g, CAGL0D03454g, CAGL0K06017g, TUB2, CAGL0L02783g, CAGL0K09394g, RHO1, GEM1, VIG9,
CAGL0E04840g, CAGL0I03916g, CAGL0I00660g, CAGL0J06094g, CAGL0H05709g, CAGL0I02332g, CAGL0I09306g, CAGL0M08294g, CAGL0A02552g, CAGL0B02453g, ARF1, CAGL0C03369g, TEM1, CAGL0L02893g, CAGL0B02497g, CAGL0J05412g, CAGL0I10835g, CAGL0M07546g, CAGL0G06754g

Identifier: GO:0019001
Parent terms: is a purine nucleotide binding
Child terms with annotated genes: guanyl ribonucleotide binding (71)
